Organism: Escherichia coli K-12
Source: Gene Ontology annotations
Aspect: molecular function
Evidence codes: IDA direct assay; IEA electronic annotation

Genes annotated directly (2):
- glyS: contributes to, IDA PMID:6992865 | enables, IEA
- glyQ: contributes to, IDA PMID:6992865 | enables, IEA

Complexes and other annotated entities (1):
- Glycyl-tRNA synthetase complex: enables, IDA PMID:6992865

GO term: glycine-tRNA ligase activity
Catalysis of the reaction: ATP + glycine + tRNA(Gly) = AMP + diphosphate + glycyl-tRNA(Gly).
Identifier: GO:0004820
Synonyms: glycyl-tRNA synthetase activity
Parent terms: is a aminoacyl-tRNA ligase activity
